Set: cellular response to acid chemical
Species: Homo sapiens
Database: Harmonizome dataset GO Biological Process Annotations 2023
Description: Any process that results in a change in state or activity of a cell (in terms of movement, secretion, enzyme production, gene expression, etc.) as a result of a stimulus by the chemical structure of the anion portion of the dissociated acid (rather than the acid acting as a proton donor). The acid chemical may be in gaseous, liquid or solid form. (Gene Ontology, GO_0071229)
Link: http://amigo.geneontology.org/amigo/term/GO_0071229
Set type: biological process
Association: gene-biological process associations from curated gene annotations
Measurement: association by literature curation

Genes (28):
- RRAGA (Ras related GTP binding A)
- CPEB1 (cytoplasmic polyadenylation element binding protein 1)
- SESN2 (sestrin 2)
- LARS1 (leucyl-tRNA synthetase 1)
- RPTOR (regulatory associated protein of MTOR complex 1)
- CAPN2 (calpain 2)
- LAMTOR1 (late endosomal/lysosomal adaptor, MAPK and MTOR activator 1)
- NEURL1 (neuralized E3 ubiquitin protein ligase 1)
- GLRA1 (glycine receptor alpha 1)
- CPEB4 (cytoplasmic polyadenylation element binding protein 4)
- LAMTOR2 (late endosomal/lysosomal adaptor, MAPK and MTOR activator 2)
- VEGFA (vascular endothelial growth factor A)
- GLRA2 (glycine receptor alpha 2)
- XBP1 (X-box binding protein 1)
- RRAGB (Ras related GTP binding B)
- SH3BP4 (SH3 domain binding protein 4)
- RRAGD (Ras related GTP binding D)
- CPEB3 (cytoplasmic polyadenylation element binding protein 3)
- LAMTOR4 (late endosomal/lysosomal adaptor, MAPK and MTOR activator 4)
- RRAGC (Ras related GTP binding C)
- LAMTOR3 (late endosomal/lysosomal adaptor, MAPK and MTOR activator 3)
- IPO5 (importin 5)
- SPAAR (small regulatory polypeptide of amino acid response)
- NSMF (NMDA receptor synaptonuclear signaling and neuronal migration factor)
- SLC38A9 (solute carrier family 38 member 9)
- MTOR (mechanistic target of rapamycin kinase)
- LAMTOR5 (late endosomal/lysosomal adaptor, MAPK and MTOR activator 5)
- KLF2 (KLF transcription factor 2)
